histidyl-tRNA aminoacylation
Xenopus laevis, Gene Ontology annotations

The process of coupling histidine to histidyl-tRNA, catalyzed by histidyl-tRNA synthetase. The histidyl-tRNA synthetase is a class-II synthetase. The activated amino acid is transferred to the 3''-OH group of a histidine-accetping tRNA.

Identifier: GO:0006427
Parent terms: is a tRNA aminoacylation for protein translation
Aspect: biological process
Evidence codes: IEA electronic annotation

Genes annotated directly (2):
- hars1.L (histidyl-tRNA synthetase 1 L homeolog): acts upstream of or within, IEA
- hars2.L (histidyl-tRNA synthetase 2 L homeolog): acts upstream of or within, IEA
